# LHX4 (LIM homeobox 4)

Organism: Homo sapiens
Source: ChEA3 tissue library, breast
Content: genes co-expressed with the factor in samples of this tissue

Co-expressed genes (300):
RP11-46A10.6, RP11-188C12.2, ECM1P1, AC005034.2, COX15, RP11-235P11.1, RP11-314N2.2, PVALEF, DUX4L27, KIAA0586, AMMECR1LP1, NANOGP7, ST7L, CCT8L2, RP11-166N6.1, OR4C3, KRTAP9-7, ATP5PBP6, KRT8P27, RP11-211N8.6, CTD-3187F8.12, OR6K6, FDPSP8, DUX4L37, SOCS2P1,
RP1-48J14.1, RP11-815I9.3, UNC93B8, CTD-2533K21.2, RP11-541H12.1, RP11-560A7.1, LL22NC03-22A12.9, RP11-174E22.2, OR10AH1P, STK25P1, IGLVIVOR22-2, NT5C1A, RP11-81A22.5, CICP5, GU182352.1, RESP18, AC068042.1, HAUS8P1, RBM22P5, RP11-66N11.6, RP11-182E14.1, RPL23AP14, RP13-254B10.1, NALF2, CTC-425K20.1,
EXOSC4, RP11-339B21.8, ATG14, AC008746.10, RP11-552O4.2, AC009892.2, KB-1517D11.2, BECN2, RP11-162O12.1, CEACAM21, AC005255.5, DUX4L17, MTCYBP19, RCC2P8, RP11-452D2.1, TRPC7, USP49, CT47A6, B3GNT6, CCT8L1P, HMGN2P28, RP11-196G18.1, SPAG11A, RP11-192B18.1, H2BW2,
ST6GALNAC6, RP11-12P19.2, DUX4L26, RP1-102E24.6, GS1-466O4.3, WIZP1, RP11-486E2.1, SDCBP2P1, RP11-568G11.5, PRSS46P, RP11-322N21.2, LL22NC03-48A11.14, OR3A3, CCER1, FKBP4P2, OR51F1, ST13P11, OR52H1, UNC93B2, RP11-26C10.1, PLEKHG5, MTND6P19, AXIN1, SOAT2, RP11-591L14.1,
CABP2, REN, RP11-312J18.7, CICP26, UGT1A13P, OR6Q1, KRTAP6-1, AARS1P1, OR4C45, RP13-177J6.3, AC027612.1, PRDX2P1, KY, IZUMO4, GAS2L1, HMGN1P32, KRT18P50, BEND5, AC093724.2, TMED10P2, CIMAP1D, ACE3P, NOP56P2, GNL2P1, RP1-52J10.9,
RGS8, AC008694.3, RP11-106M3.2, CTC-339O9.2, DLGAP3, RSBN1, MAF1, MKRN2OS, SLC25A3P1, RP11-335L23.2, AC016700.4, RP11-481L19.2, CLCNKB, RP11-692E14.1, GALR2, RPL36AP39, SLC22A13, HLA-DQB3, YPEL5P1, LIN28AP2, ASPG, TMEM198, RP11-820I16.2, CEACAM16, RP11-147K6.1,
ATP6V0CP1, TRPC3, JAKMIP2, CA10, FAM166AP7, HINT2P1, RP11-231I13.2, AC139143.2, SLC31A1P1, OR13E1P, FER1L5, SLC25A6P5, RPS4XP1, EFCAB14P1, BOLL, IGLV2-28, DUX4L35, RP11-281P11.1, RP11-80F22.8, OR4A15, OR5D18, WBP1LP7, GS1-124K5.9, PSMC1P6, VSTM5,
RP11-478C6.1, SYN2, NR2E3, CLDN17, ADRB3, CAV3, RP11-501H19.2, PHF2P2, RP11-718M20.5, RP3-431P23.2, MYLK2, FGFR3P1, KRT8P42, OR3A2, CCIN, AC008268.2, KAT5, ELOCP24, OR6B1, YBX1P7, BICD1P1, C1QL1P1, GFRA3, RP11-872D17.8, ZSCAN5C,
CTD-3051L14.14, PPP2R3B, PPIAP13, RP11-76N22.1, TEX22, OR11I1P, DNAAF8, AC092610.12, RP11-291C6.1, CH507-254M2.5, MYL6BP1, RP11-270M14.1, GXYLT1P4, LRP1B, ZNF362, RP11-626I20.1, MBOAT4, ULK4P2, GSTO3P, USP17L4, TRIM7, KRT78, SLC4A3, SLC10A2, AC091813.2,
EXOC7P1, OR4C10P, RP11-51E20.1, RP11-40A7.2, CATIP, ABHD17AP8, RPL7L1P11, FAM166AP4, KIF25, OR9G1, SLC24A1, GAPDHP44, TRIM51FP, PSMC1P3, RP11-767L7.1, RP11-88I21.1, ADGRA1, RP11-390F4.2, RP11-309L24.6, SLC17A8, WI2-2118C23.2, MAPKAPK2, RP3-461F17.2, VPS16, OR1K1,
THRA, NTF3, RFX4, FBXO10, HTR3A, IGHVII-53-1, AC103563.7, TRAV20, RPS3AP50, RP11-1081L13.5, OR7E46P, KRT33B, KRI1, CCDC200, KRT8P31, UBE2D3P3, AC007559.1, RP11-342F21.1, PLCH1, HDAC1P2, ZNF705D, CRYBB2, CTAG1B, SCTR, PRRT1,
MINAR1, PLA2G5, DUX4L34, RCBTB2P1, RP11-415D17.1, SNX19P1, RP11-20I6.1, BTBD17, TMEM151B, GNAI2P1, RP11-21I4.2, CEP43, MROH4P, TSPEAR, AC083862.6, AMN, MEGF11, SPMIP6, FBXW8, CTD-2535P7.1, VTI1BP3, OR2AI1P, CTD-2139B15.1, RXFP3, TECTA
